Organism: Homo sapiens
Source: Gene Ontology annotations
Aspect: molecular function
Evidence codes: EXP inferred from experiment; IBA biological aspect of ancestor; IDA direct assay; IEA electronic annotation; TAS traceable author statement

Genes annotated directly (2):
- PMM1: enables, EXP PMID:16540464; IDA PMID:16540464; TAS PMID:9070917; IEA; 1 more
- PMM2: enables, EXP PMID:16540464; TAS PMID:9140401; TAS; IEA; 1 more

GO term: phosphomannomutase activity
Catalysis of the reaction: alpha-D-mannose 1-phosphate = D-mannose 6-phosphate.
Identifier: GO:0004615
Parent terms: is a intramolecular phosphotransferase activity
